Organism: Homo sapiens
Source: miEAA, miRTarBase mature

microRNAs (2):
hsa-miR-181b-5p, hsa-miR-29b-3p

microRNA set: DNAJB11
